Gene set: hyperphosphatemia
Species: Homo sapiens
Database: Harmonizome dataset HPO Gene-Disease Associations
Link: http://compbio.charite.de/hpoweb/showterm?id=HP:0002905
Set type: phenotype
Association: gene-phenotype associations by mapping disease genes to disease phenotypes
Measurement: association by data aggregation

Genes (14):
- CASR (calcium sensing receptor)
- FGF23 (fibroblast growth factor 23)
- GALNT3 (polypeptide N-acetylgalactosaminyltransferase 3)
- GCM2 (GCM transcription factor 2)
- GNA11 (G protein subunit alpha 11)
- GNAS (GNAS complex locus)
- GNAS-AS1 (GNAS antisense RNA 1)
- KL (klotho)
- PGAP2 (post-GPI attachment to proteins 2)
- PTH (parathyroid hormone)
- RYR1 (ryanodine receptor 1)
- STX16 (syntaxin 16)
- TBCE (tubulin folding cofactor E)
- TNFRSF11B (TNF receptor superfamily member 11b)
